GO term: neurotransmitter uptake
Species: Caenorhabditis elegans
Database: Gene Ontology annotations
Description: The directed movement of neurotransmitters into neurons or glial cells. This process leads to inactivation and recycling of neurotransmitters.
Identifier: GO:0001504
Synonyms: neurotransmitter import
Parent terms: is a neurotransmitter transport; is a import into cell
Child terms with annotated genes: neurotransmitter reuptake (3)
Aspect: biological process
Evidence codes: NAS non-traceable author statement

Genes annotated directly (1):
- snf-6 (Sodium-dependent acetylcholine transporter): involved in, NAS PMID:15318222

Further genes annotated to more specific terms (3):
- cat-1 (Major facilitator superfamily (MFS) profile domain-containing protein)
- dat-1 (Sodium-dependent dopamine transporter)
- mod-5 (Transporter)
